regulation of telomere maintenance via telomere lengthening
Canis lupus familiaris, Gene Ontology annotations

Any process that modulates the frequency, rate or extent of telomere maintenance via telomere lengthening.

Identifier: GO:1904356
Parent terms: is a regulation of telomere maintenance
Regulates: regulates telomere maintenance via telomere lengthening
Child terms with annotated genes: regulation of telomere maintenance via telomerase (13); negative regulation of telomere maintenance via telomere lengthening (13); positive regulation of telomere maintenance via telomere lengthening (3)
Aspect: biological process
Evidence codes: IBA biological aspect of ancestor; IEA electronic annotation

Genes annotated directly (1):
- TINF2 (TERF1 interacting nuclear factor 2): involved in, IBA; IEA

Further genes annotated to more specific terms (16):
PIF1, TEN1, TERF1, FBXO4, POT1, GNL3L, SLX4, TERF2, ACD, DHX36, EXOSC10, TNKS2, STN1, ATM, NAT10, ERCC4
